Organism: Homo sapiens
Source: Enrichr library Virus-Host PPI P-HIPSTer 2020
Set type: human proteins that interact, or are predicted to interact, with a virus or viral protein
Resource: http://phipster.org/

Genes (34):
- ARHGEF4 (Rho guanine nucleotide exchange factor 4)
- ARRB2 (arrestin beta 2)
- B2M (beta-2-microglobulin)
- BAG3 (BAG cochaperone 3)
- CD8A (CD8 subunit alpha)
- DIAPH1 (diaphanous related formin 1)
- EVL (Enah/Vasp-like)
- EZR (ezrin)
- FASLG (Fas ligand)
- FMNL1 (formin like 1)
- FN1 (fibronectin 1)
- GRB2 (growth factor receptor bound protein 2)
- HLA-A (major histocompatibility complex, class I, A)
- HLA-B (major histocompatibility complex, class I, B)
- HLA-C (major histocompatibility complex, class I, C)
- HLA-DMA (major histocompatibility complex, class II, DM alpha)
- HLA-G (major histocompatibility complex, class I, G)
- HSP90AB1 (heat shock protein 90 alpha family class B member 1)
- ITGA4 (integrin subunit alpha 4)
- KIR3DS1 (killer cell immunoglobulin like receptor, three Ig domains and short cytoplasmic tail 1)
- LILRB1 (leukocyte immunoglobulin like receptor B1)
- LILRB2 (leukocyte immunoglobulin like receptor B2)
- MEX3C (mex-3 RNA binding family member C)
- PFAS (phosphoribosylformylglycinamidine synthase)
- SMAD3 (SMAD family member 3)
- SRC (SRC proto-oncogene, non-receptor tyrosine kinase)
- SRPK2 (SRSF protein kinase 2)
- STAT1 (signal transducer and activator of transcription 1)
- STAT3 (signal transducer and activator of transcription 3)
- SUMO2 (small ubiquitin like modifier 2)
- TP53 (tumor protein p53)
- VARS1 (valyl-tRNA synthetase 1)
- VCAM1 (vascular cell adhesion molecule 1)
- VCPIP1 (valosin containing protein interacting protein 1)

Gene set: Human adenovirus E4 E3 19 kDa protein
